Organism: Homo sapiens
Source: Probes & Drugs

Targets (5):
- CDC42 (cell division cycle 42): inhibitor; biochemical pActivity 5.85
- PIK3CA (phosphatidylinositol-4,5-bisphosphate 3-kinase catalytic subunit alpha): biochemical pActivity 5.2
- PIK3CB (phosphatidylinositol-4,5-bisphosphate 3-kinase catalytic subunit beta): inhibitor; biochemical pActivity 6.56
- PIK3CD (phosphatidylinositol-4,5-bisphosphate 3-kinase catalytic subunit delta): biochemical pActivity 6.1
- RAB5C (RAB5C, member RAS oncogene family): inhibitor; biochemical pActivity 6.01

Compound: GSK2297543A
